Neoplasm of the larynx
Homo sapiens, Human Phenotype Ontology gene annotations

Identifier: HP:0100605
Parent terms: is a Abnormality of the larynx; is a Neoplasm of the respiratory system
Child terms with annotated genes: Laryngeal carcinoma (10); Laryngeal papilloma (2)

Genes with this phenotype in their diseases (5):
- CAT (catalase): Acatalasemia (ORPHA:926, very rare)
- CDKN2A (cyclin dependent kinase inhibitor 2A): Li-Fraumeni syndrome (ORPHA:524, very rare)
- CHEK2 (checkpoint kinase 2): Li-Fraumeni syndrome (ORPHA:524, very rare)
- MDM2 (MDM2 proto-oncogene): Li-Fraumeni syndrome (ORPHA:524, very rare)
- TP53 (tumor protein p53): Li-Fraumeni syndrome (ORPHA:524, very rare)

Further genes annotated to more specific terms (12):
- EPCAM (epithelial cell adhesion molecule)
- KRAS (KRas proto-oncogene, GTPase)
- MLH1 (mutL homolog 1)
- MSH2 (mutS homolog 2)
- MSH6 (mutS homolog 6)
- NLRP1 (NLR family pyrin domain containing 1)
- PIK3CA (phosphatidylinositol-4,5-bisphosphate 3-kinase catalytic subunit alpha)
- PMS1 (PMS1 homolog 1, mismatch repair system component)
- PMS2 (PMS1 homolog 2, mismatch repair system component)
- PORCN (porcupine O-acyltransferase)
- RSPO1 (R-spondin 1)
- TGFBR2 (transforming growth factor beta receptor 2)
